Organism: Caenorhabditis elegans
Source: WormBase anatomy annotations

Genes expressed here (44):
- cam-1 (Tyrosine-protein kinase receptor cam-1): WBPaper00003851
- cat-1 (Major facilitator superfamily (MFS) profile domain-containing protein): WBPaper00003348 | enriched, WBPaper00065841
- ceh-48 (One cut domain family member): WBPaper00060123 | enriched, WBPaper00061340
- che-7 (Innexin): WBPaper00034741
- crtc-1 (CREB-regulated transcription coactivator 1 homolog): WBPaper00046499
- cylc-2 (Lipoprotein): WBPaper00035424
- dkf-2 (Serine/threonine-protein kinase dkf-2): WBPaper00035080
- dop-3 (Dopamine receptor 3): WBPaper00034731 | enriched, WBPaper00061340; WBPaper00065841
- exc-7 (RRM domain-containing protein): WBPaper00058767 | enriched, WBPaper00061340
- fax-1 (Nuclear hormone receptor family member fax-1): WBPaper00003941; WBPaper00026828 | enriched, WBPaper00061340; WBPaper00065841
- flp-22 (SPSAKWMRF-amide 3): WBPaper00024197
- flp-32 (FMRF-Like Peptide): WBPaper00060815 | enriched, WBPaper00061340; WBPaper00065841
- flp-7 (TPMQRSSMVRF-amide 2): WBPaper00024197; WBPaper00060815
- glr-4 (GLutamate Receptor family (AMPA)): WBPaper00060815 | enriched, WBPaper00065841
- glr-5 (GLutamate Receptor family (AMPA)): WBPaper00004567 | enriched, WBPaper00061340; WBPaper00065841
- gpa-11 (Guanine nucleotide-binding protein alpha-11 subunit): uncertain, WBPaper00060815
- hlh-2 (Helix-loop-helix protein hlh-2): WBPaper00002826 | enriched, WBPaper00061340; WBPaper00065841
- inx-19 (Innexin-19): WBPaper00029404; WBPaper00041675 | enriched, WBPaper00061340
- lgc-56 (Ligand-Gated ion Channel;Ligand-gated ion channel 50): WBPaper00060815
- lin-11 (Protein lin-11): WBPaper00050810; WBPaper00003025; WBPaper00004906; 2 more | enriched, WBPaper00061340; WBPaper00065841
- lin-41 (Protein lin-41): WBPaper00061922
- madd-4 (Protein madd-4): WBPaper00040335 | enriched, WBPaper00061340
- mbr-1 (Mblk-1-related factor 1): WBPaper00026753; WBPaper00060815 | enriched, WBPaper00061340; WBPaper00065841
- mgl-3 (G-protein coupled receptors family 3 profile domain-containing protein): WBPaper00032082; WBPaper00060815
- mod-1 (Serotonin-gated chloride channel mod-1): WBPaper00040967 | enriched, WBPaper00061340; WBPaper00065841
- ncr-1 (NPC intracellular cholesterol transporter 1 homolog 1): WBPaper00024550
- nlp-57 (Neuropeptide-Like Protein): WBPaper00035424 | enriched, WBPaper00061340; WBPaper00065841
- nlp-7 (Neuropeptide-like protein 7): WBPaper00035424 | enriched, WBPaper00065841
- ntc-1 (Nematocin): WBPaper00041684
- ntr-1 (G-protein coupled receptors family 1 profile domain-containing protein;Nematocin receptor 1): WBPaper00041684
- rig-1 (neuRonal IGCAM): WBPaper00033047
- rig-5 (Ig-like domain-containing protein): uncertain, WBPaper00033047
- rig-6 (Contactin rig-6): WBPaper00033047
- ser-1 (G-protein coupled receptors family 1 profile domain-containing protein): WBPaper00029300
- ser-2 (G-protein coupled receptors family 1 profile domain-containing protein;Tyramine receptor Ser-2): WBPaper00006180; WBPaper00024620
- ser-6 (G-protein coupled receptors family 1 profile domain-containing protein): WBPaper00044729
- syg-2 (Nephrin;Synaptogenesis protein syg-2): uncertain, WBPaper00033047
- tbh-1 (Tyramine beta-hydroxylase): WBPaper00025096; WBPaper00028562; WBPaper00062153 | enriched, WBPaper00061340; WBPaper00065841
- tdc-1 (Tyrosine decarboxylase): WBPaper00025096; WBPaper00046333 | enriched, WBPaper00061340; WBPaper00065841
- top-1 (DNA topoisomerase 1): WBPaper00040927
- unc-62 (Homeobox protein unc-62): WBPaper00060123 | enriched, WBPaper00061340
- unc-7 (Innexin;Innexin unc-7): WBPaper00034741
- unc-9 (Innexin;Innexin unc-9): WBPaper00034741
- wrk-1 (Ig-like domain-containing protein): WBPaper00033047

Genes expressed here: WBPaper00060123 (14):
- ceh-100 (Homeobox domain-containing protein)
- ceh-18 (Homeobox protein ceh-18;POU domain protein)
- ceh-21 (Homeobox protein ceh-21)
- ceh-30 (Homeobox protein ceh-30)
- ceh-38 (Homeobox protein ceh-38;One cut domain family member)
- ceh-39 (Homeobox protein ceh-39)
- ceh-41 (Homeobox domain-containing protein)
- ceh-44 (Homeobox protein cut-like ceh-44)
- ceh-58 (Homeobox domain-containing protein)
- ceh-74 (Homeobox domain-containing protein)
- ceh-82 (Homeobox domain-containing protein)
- ceh-88 (Homeobox domain-containing protein)
- ceh-89 (Homeodomain-only protein)
- zag-1 (Zinc finger E-box-binding homeobox protein zag-1)

Genes expressed here: enriched, WBPaper00061340; WBPaper00065841 (49):
- nssp-33 (DUF19 domain-containing protein)
- fbxb-88 (F-box domain-containing protein)
- mel-28 (Protein mel-28)
- enu-3.3 (ENhancer of Uncoordination)
- K01F9.2 (uncharacterized protein)
- enu-3.6 (ENhancer of Uncoordination)
- T20F5.8 (TPA-induced transmembrane protein)
- ceh-62 (Homeobox protein ceh-62)
- ZC13.10 (MARVEL domain-containing protein)
- paf-2 (Platelet-activating factor acetylhydrolase homolog 2)
- dmsr-7 (G-protein coupled receptors family 1 profile domain-containing protein)
- nssp-64 (neuronal small secreted protein)
- nssp-91 (Neuropeptide-Like Protein)
- txt-10 (MFS transporter)
- lgc-53 (Neur_chan_memb domain-containing protein)
- enu-3.5 (ENhancer of Uncoordination)
- nlp-48 (Neuropeptide-Like Protein)
- Y60C6A.1 (CX domain-containing protein)
- K01C8.2 (CC domain-containing protein)
- F20D6.8 (GTP-binding protein Rheb)
- Y18H1A.18 (Ovule protein)
- acr-3 (Acetylcholine receptor subunit beta-type acr-3)
- clec-264 (C-type lectin domain-containing protein)
- Y62H9A.13 (uncharacterized protein)
- R05H5.4 (Tyrosine-protein kinase)
- cal-8 (EF-hand domain-containing protein)
- T01C1.4 (Ovule protein)
- enu-3.2 (ENhancer of Uncoordination)
- ist-1 (IRS-type PTB domain-containing protein)
- hlh-10 (Helix-loop-helix protein 10)
- nlp-81 (Neuropeptide-Like Protein)
- kvs-1 (BTB domain-containing protein)
- eva-1 (Protein eva-1;SUEL-type lectin domain-containing protein)
- T09A5.14 (Neuropeptide-Like Protein)
- C11E4.8 (Neuropeptide-Like Protein;Organic solute transporter alpha-like protein;uncharacterized protein)
- eat-4 (Major facilitator superfamily (MFS) profile domain-containing protein;putative vesicular glutamate transporter eat-4)
- F09E10.7 (DUF4440 domain-containing protein)
- nssp-39 (Neuropeptide-Like Protein)
- F32D1.3 (TPR_REGION domain-containing protein;dolichyl-phosphate-mannose--protein mannosyltransferase)
- F25F8.1 (B box-type domain-containing protein)
- gpa-2 (Guanine nucleotide-binding protein alpha-2 subunit)
- T22F7.4 (DUF19 domain-containing protein)
- M7.8 (aralkylamine N-acetyltransferase)
- hlh-13 (Helix-loop-helix protein 13)
- ace-3 (Carboxylic ester hydrolase)
- glt-4 (Amino acid transporter;Putative sodium-dependent excitatory amino acid transporter glt-4)
- R12B2.8 (ORF6)
- mrrf-1 (Ribosome-recycling factor, mitochondrial)
- flp-5 (GAKFIRF-amide)

Genes expressed here: enriched, WBPaper00061340 (234):
aex-6, aps-2, apt-9, aptf-4, atf-2, B0035.15, B0222.10, B0222.15, B0250.5, bkip-1, C01H6.3, C04A11.1, C05D11.13, C06E7.2, C08B6.10, C10E2.5, C14A11.5, C14A11.6, C16D9.6, C17H12.5, C18H9.5, C29H12.6, C33F10.8, C35C5.10, C38C5.1,
cab-1, cank-26, ccr-4, cdh-8, cec-7, ceh-16, cep-1, che-10, cka-2, cla-1, cls-3, col-38, col-61, cox-5B, cpsf-1, crn-7, D1046.16, D2007.2, dbn-1, dhs-2, dig-1, dma-1, dmsr-8, dot-1.5, drn-1,
efl-3, efn-2, egl-21, endu-2, enu-3.4, ergi-2, F10C2.3, F15G9.1, F16G10.14, F19B10.13, F21C10.3, F21D9.1, F23C8.3, F23H11.2, F25E5.9, F26F4.2, F28B3.6, F28E10.1, F32B5.2, F32B5.3, F32D8.15, F32E10.5, F35D11.3, F36H1.11, F38E11.9,
F46B6.2, F46G11.4, F52C12.6, F52F12.9, F54C9.3, F54G2.1, F55D10.4, F55H2.5, F58A3.4, F58H1.5, F59E12.15, fbxa-167, fbxa-182, fbxb-33, fbxc-44, fbxl-5, fmi-1, frpr-3, gly-4, gnrr-4, gpr-158, grd-2, gst-24, gtnt-56, H03A11.2,
H13N06.7, H39E23.2, haps-1, her-1, him-1, his-17, his-37, hlh-14, hrg-5, hsp-16.48, ida-1, jip-1, jkk-1, jnk-1, K01A2.10, K05C4.10, K09E3.7, K09F6.13, kap-1, kcc-2, kcnl-2, klp-4, kpc-1, lact-5, lad-2,
lat-1, lgc-38, lgc-43, lin-1, lin-2, lin-33, lntl-1, lron-3, M05B5.3, M106.2, M60.7, mab-20, max-1, mex-1, mfsd-6, nhr-142, nhr-193, nhr-78, nlf-1, nlp-64, nlp-9, nmtn-1, npr-8, nssp-16, nssp-65,
nssp-84, pfn-1, plag-15, pmp-3, ptl-1, ptp-3, ptrg-1, rab-19, rab-37, rabi-1, rgs-9, ric-19, sdz-21, sipa-1, slc-17.2, slo-2, soem-1, srd-33, srxa-10, stg-1, str-166, syd-1, syd-9, T02H6.5, T04F8.3,
T05B11.7, T05B9.1, T06F4.1, T07C4.3, T08B2.4, T09B9.1, T10B11.8, T10B5.4, T11F9.7, T16H12.2, T19D12.4, T27E4.1, T28F12.1, tbc-16, tbc-7, tbca-1, tbx-33, tes-1, tra-4, trh-1, trpp-9, tsp-20, tsp-7, tyra-2, ubh-2,
unc-1, unc-104, unc-16, unc-24, unc-41, unc-53, unc-76, unc-80, W02C12.2, W05B10.4, Y106G6G.2, Y106G6G.4, Y106G6H.8, Y116F11A.6, Y17G9B.2, Y25C1A.13, Y50D4B.1, Y50D4B.4, Y54E10BL.3, Y54G2A.26, Y54G9A.5, Y57G11C.5, Y67A10A.7, Y72A10A.1, Y73F8A.5,
Y77E11A.16, Y95B8A.6, ZC196.8, ZC239.21, ZC581.3, ZK418.11, ZK792.4, ZK899.1, zmp-5

Genes expressed here: enriched, WBPaper00065841 (137):
- lips-5 (Lipase)
- gpa-3 (Guanine nucleotide-binding protein alpha-3 subunit)
- ptr-14 (SSD domain-containing protein)
- T21C9.11 (DUF4149 domain-containing protein)
- C54G4.5 (uncharacterized protein)
- sre-14 (Serpentine Receptor, class E (Epsilon))
- egl-6 (G-protein coupled receptors family 1 profile domain-containing protein)
- nssp-66 (uncharacterized protein)
- linc-81 (ncRNA)
- nssp-21 (neuronal small secreted protein)
- best-23 (Bestrophin homolog)
- nssp-46 (CaeNaCin (Caenorhabditis bacteriocin))
- farl-11 (DUF3402 domain-containing protein;Far11/STRP C-terminal domain-containing protein)
- nhr-75 (pseudo)
- Y113G7B.11 (Activin_recp domain-containing protein)
- F46B6.9 (uncharacterized protein)
- npr-25 (G-protein coupled receptors family 1 profile domain-containing protein)
- frpr-5 (G-protein coupled receptors family 1 profile domain-containing protein;G_PROTEIN_RECEP_F1_2 domain-containing protein)
- F19D8.2 (uncharacterized protein)
- Y60C6A.3 (uncharacterized protein)
- F32H2.12 (SRCR domain-containing protein)
- sre-27 (Serpentine receptor class epsilon-27)
- C16B8.4 (Fibronectin type-III domain-containing protein)
- fbxa-55 (DUF38 domain-containing protein;F-box domain-containing protein)
- Y48C3A.5 (Serine-rich adhesin for platelets;uncharacterized protein)
- egg-3 (Protein tyrosine phosphatase-like protein egg-3)
- cex-2 (Calexcitin-2)
- F16B3.3 (Homolog of Odr-2 (Two))
- glb-33 (G-protein coupled receptors family 1 profile domain-containing protein)
- T25B9.3 (Cystatin domain-containing protein)
- set-11 (SET domain-containing protein)
- dmsr-2 (G-protein coupled receptors family 1 profile domain-containing protein)
- arrd-6 (Arrestin C-terminal-like domain-containing protein)
- frpr-2 (G-protein coupled receptors family 1 profile domain-containing protein)
- ser-5 (G-protein coupled receptors family 1 profile domain-containing protein)
- dop-2 (Dopamine receptor 2)
- F58H1.26 (ncRNA)
- pkg-2 (Protein kinase domain-containing protein;cGMP-dependent protein kinase)
- lpr-7 (Lipocalin domain-containing protein)
- nssp-13 (Neuropeptide-Like Protein)
- npr-34 (G-protein coupled receptors family 1 profile domain-containing protein)
- nssp-1 (DUF725 domain-containing protein)
- D2030.3 (Fanconi anemia group I protein)
- npr-7 (G-protein coupled receptors family 1 profile domain-containing protein)
- C38H2.2 (Glycoprotein-N-acetylgalactosamine 3-beta-galactosyltransferase 1)
- mtq-2 (Methyltransferase HEMK2)
- fbxb-106 (F-box associated domain-containing protein;F-box domain-containing protein)
- mig-39 (HAT C-terminal dimerization domain-containing protein;Zinc finger BED domain-containing protein 39)
- fbxb-107 (F-box domain-containing protein)
- fbxa-22 (DUF38 domain-containing protein)
- cln-3.1 (Battenin)
- C25B8.8 (Claudin domain-containing protein 2)
- pcp-2 (Peptidase S28)
- C51E3.6 (Solute carrier family 23 member 2)
- Y23B4A.1 (uncharacterized protein)
- nssp-47 (Neuropeptide-Like Protein)
- dop-5 (G-protein coupled receptors family 1 profile domain-containing protein)
- D1014.13 (uncharacterized protein)
- F58B4.2 (Cytochrome b5 heme-binding domain-containing protein)
- B0034.4 (uncharacterized protein)
- K03H6.5 (G-protein coupled receptors family 1 profile domain-containing protein)
- F52D10.4 (G-protein coupled receptors family 1 profile domain-containing protein)
- srt-53 (Serpentine Receptor, class T)
- nep-20 (NEPrilysin metallopeptidase family)
- nlp-53 (Neuropeptide-Like Protein)
- ttr-44 (Transthyretin-like family protein)
- F46A8.11 (DUF7154 domain-containing protein)
- nlp-15 (Neuropeptide-Like Protein)
- F45E10.2 (Major facilitator superfamily (MFS) profile domain-containing protein)
- F46A8.13 (ncRNA)
- srx-123 (pseudo)
- fbxa-60 (F-box domain-containing protein)
- F18E9.4 (uncharacterized protein)
- grl-10 (Ground-like domain-containing protein)
- F59B8.1 (Daxx;SPX domain-containing protein;uncharacterized protein)
- asd-2 (K Homology domain-containing protein;RNA-binding protein asd-2)
- tsp-17 (Tetraspanin-17)
- C16D9.4 (Alpha-1,6-mannosyl-glycoprotein 2-beta-N-acetylglucosaminyltransferase)
- K04G2.9 (MARVEL domain-containing protein)
- Y18H1A.15 (RGS domain-containing protein)
- T24F1.4 (EGF-like domain-containing protein)
- C09H10.9 (YqaJ domain-containing protein)
- C26F1.3 (uncharacterized protein)
- dmsr-6 (G-protein coupled receptors family 1 profile domain-containing protein)
- npr-15 (Neuropeptide receptor 15)
- srx-2 (7TM GPCR serpentine receptor class x (Srx) domain-containing protein)
- nhr-72 (Nuclear receptor domain-containing protein)
- nssp-37 (Neuropeptide-Like Protein)
- D1014.2 (G-protein coupled receptors family 1 profile domain-containing protein)
- nlp-13 (Neuropeptide-Like Protein)
- lgc-54 (Ligand-Gated ion Channel)
- sphr-1 (G-protein coupled receptors family 1 profile domain-containing protein)
- hot-3 (Homolog of Odr-2 (Two))
- nssp-89 (Neuropeptide-Like Protein)
- T01G1.2 (uncharacterized protein)
- F14B4.1 (EGF-like domain-containing protein)
- spe-58 (RAB6-interacting golgin)
- thn-3 (pseudo)
- K02G10.5 (Solute carrier organic anion transporter family member)
- F26F12.8 (uncharacterized protein)
- F55C5.10 (uncharacterized protein)
- R01H2.2 (Peptidase S1 domain-containing protein)
- Y60C6A.2 (Venom protein)
- sre-46 (Serpentine Receptor, class E (Epsilon))
- let-268 (Procollagen-lysine,2-oxoglutarate 5-dioxygenase)
- nssp-12 (Neuropeptide-Like Protein)
- F35H12.6 (Movement protein)
- F22F4.4 (uncharacterized protein)
- T08B6.9 (uncharacterized protein)
- F31B12.4 (uncharacterized protein)
- srh-41 (Serpentine Receptor, class H)
- F59F5.5 (uncharacterized protein)
- C16D9.5 (Alpha-1,6-mannosyl-glycoprotein 6-beta-N-acetylglucosaminyltransferase)
- R05A10.1 (Abnormal cell migration protein 18-like fibronectin type I domain-containing protein)
- clec-79 (C-type lectin domain-containing protein)
- nlp-101 (Neuropeptide-Like Protein)
- nlp-46 (Neuropeptide-Like Protein)
- flp-16 (GQTFVRF-amide)
- hen-1 (HEsitatioN behavior)
- K09E9.1 (Major facilitator superfamily (MFS) profile domain-containing protein)
- tag-89 (G-protein coupled receptors family 1 profile domain-containing protein)
- frpr-6 (G-protein coupled receptors family 1 profile domain-containing protein)
- npr-44 (G-protein coupled receptors family 1 profile domain-containing protein)
- nssp-88 (Neuropeptide-Like Protein)
- sul-2 (Sulfatase N-terminal domain-containing protein)
- iglr-1 (Ig-like domain-containing protein)
- nssp-44 (Neuropeptide-Like Protein)
- F28F9.3 (Neuropeptide-Like Protein)
- fbxa-59 (F-box domain-containing protein)
- clec-77 (pseudo)
- pbo-5 (Proton-gated ion channel subunit pbo-5)
- B0334.9 (pseudo)
- glc-2 (Glutamate-gated chloride channel subunit beta)
- glc-3 (Ig-like domain-containing protein)
- nssp-51 (Neuropeptide-Like Protein)
- F27C1.2 (Copper transport protein)
- acr-8 (AcetylCholine Receptor)

Structure: RICL
Ring interneuron
Identifier: WBbt:0003941
Parent terms: is a lateral ganglion left neuron; is a head neuron; is a RIC
